OACM5-1
Homo sapiens, Harmonizome dataset COSMIC Cell Line Gene CNV Profiles

cell line derived from -666 (Catalogue of Somatic Mutations In Cancer)

Set type: cell line
Association: gene-cell line associations by copy number variation of gene across cell lines
Measurement: copy number variation by microarray

High copy number (5):
LINC02903, EIF3IP1, ZNF277, IFRD1, DOCK4

Low copy number (67):
MIR1244-1 CLEC4E AICDA MFAP5 A2ML1 PHC1 LINC00612 CLEC2A LOC374443 KLRF2 CLECL1 KLRB1 KLRG1 A2M-AS1 CLEC2B CLEC2D A2M KLRF1 CLEC12A CLEC1B RIMKLB M6PR SNORA75 PZP2P PZP
DDX12P LOC642846 MAPK1 RAB36 CD69 IGLL1 ZDHHC8BP LOC388882 CES5AP1 XKR3 IGKV1-12 HSFY1P1 GAB4 NCOR2 PPM1F TOP3B RSPH14 FBXW4P1 GNAZ VPREB3 MMP11 ZNF70 C22orf15 GUSBP11 RGL4
CHCHD10 TPTEP1 ANKRD62P1-PARP4P3 CCT8L2 SMARCB1 VPREB1 IGLL5 ZNF280B ZNF280A PRAME LOC648691 POM121L1P GGTLC2 BCR PRKN MIR650 CES1P1
